interleukin-3 receptor binding
Sus scrofa, Gene Ontology annotations

Binding to an interleukin-3 receptor.

Identifier: GO:0005135
Parent terms: is a cytokine receptor binding; is a growth factor receptor binding
Aspect: molecular function
Evidence codes: IEA electronic annotation

Genes annotated directly (1):
- RNF41 (ring finger protein 41): enables, IEA
